chromosome, subtelomeric region
Canis lupus familiaris, Gene Ontology annotations

A region of the chromosome, adjacent to the telomere (on the centromeric side) that contains repetitive DNA and sometimes genes. This region is usually heterochromatin.

Identifier: GO:0099115
Synonyms: subtelomere
Parent terms: is a chromosome, telomeric region
Aspect: cellular component
Evidence codes: IEA electronic annotation

Genes annotated directly (1):
- SIRT6 (sirtuin 6): located in, IEA
